Relations of Homo sapiens TMEM236 in curated interaction databases, through Pathway Commons

TMEM236 interacts with AQP2 (IntAct/BioGRID) [PMID 32296183]; FAM209A (IntAct/BioGRID) [PMID 32296183]; GPR152 (IntAct/BioGRID) [PMID 32296183]; OPRM1 (IntAct/BioGRID) [PMID 32296183]; SHBG (IntAct/BioGRID) [PMID 28514442, 33961781]; TMEM179B (IntAct/BioGRID) [PMID 32296183].